Organism: Arabidopsis thaliana
Source: Gene Ontology annotations
Aspect: molecular function
Evidence codes: IBA biological aspect of ancestor; IEA electronic annotation; ISS sequence or structural similarity

Genes annotated directly (1):
- CDPMEK: enables, IEA; IBA; ISS PMID:12777052

GO term: 4-(cytidine 5'-diphospho)-2-C-methyl-D-erythritol kinase activity
Catalysis of the reaction: 4-CDP-2-C-methyl-D-erythritol + ATP = 4-CDP-2-C-methyl-D-erythritol 2-phosphate + ADP + 2 H+.
Identifier: GO:0050515
Synonyms: 4-diphosphocytidyl-2C-methyl-D-erythritol kinase activity
Parent terms: is a kinase activity; is a phosphotransferase activity, alcohol group as acceptor
